Organism: Homo sapiens
Source: Enrichr library ClinVar 2025
Set type: genes associated with a disease
Resource: https://www.ncbi.nlm.nih.gov/clinvar/

Genes (34):
FLT1 MUTYH RAD51C PIK3CA STK11 BRCA2 AKT1 BRIP1 PTPRJ PDGFRA MSH6 SMAD4 PMS2 RAD51D PALB2 PTEN BUB1B FLT4 POLD1 FLCN BARD1 MSH2 BMPR1A NRAS FANCC
TP53 BRAF POLE MLH1 MLH3 PROC ATM AXIN2 CHEK2

Gene list: CARCINOMA OF COLON
